Jensen TISSUES
Organism: Homo sapiens
Source: Enrichr
Each entry lists genes or proteins expressed in a tissue or cell type.

HIT-T15_cell: GCKR, SYT3, VAMP1, GART, RPH3A
HME_cell: SEMA6D, SULT1E1, CLMN, B4DTY9, EFL1, CCN6
HMV-II_cell: PMVK, TYRP1, PLPP3, TYR, SYTL4
HO-8910_cell: MMP24, SOHLH2, FXYD3, LIN7B, STRN, SLC2A9
HO-8910PM: HSA-MIR-519E-3P, HSA-MIR-183-5P, MIR595, HSA-MIR-22-3P, CAMK2N2, PIK3C2B, VTRNA2-1, SLC25A26
HOG_cell: MAGEH1, FUBP1, GALC, GDI1, SMPD2, XPO7, MOBP, SASH3
HS-68_cell: ECM2, CALY, COL5A1, ZNF74, HSCB, RAD23A
HS-683_cell: TXLNA, FBLIM1, TFPI2, YIPF6, EPS8L1, IL13RA2
HSC-4_cell: SERPINB4, DNAJB7, WNT5B, WHR1, CA9
HT-1197_cell: IFNA6, HSA-MIR-136-5P, UPK2, AHRR, GPR87, DNMT1, HSA-MIR-187-3P, CHST4
HT-22_cell: VAC14, DYRK2, GPR12, HMOX1, TBCA
HTC_cell: GMEB1, GMEB2, DNAJC1, HCCAT5, PNMA3
Habenula: NRSN2, GPR139, GPR149, ULK2, SCAMP4
Hair_follicle_inner_root_sheath: PRSS53, KRTAP5-5, SPINK6, KRTAP5-4, KRTAP19-3, MPZL3, KRT73
Hairy_cell_leukemia_cell: HMGCL, IFNA1, FCRL5, ACP5, CD22
Harderian_gland: HGS, ASMT, AMT, HNRNPH3, DBI
Head_capsule: ALPP, RRM1, NIBAN1, NOTUM, MIR604, LAMTOR2, CTAG2
Heart_valve: GALNS, CYP2C9, VKORC1, CYP4F2, AP1S2, ISLR2
Hecv: ANTXR1, TMPRSS6, ETHE1, NECTIN3, LIMA1, IL17B
Helam: LPIN1, DDX5, SLC9A8, SLC25A11, LPIN2, AP1M2
Hepatic_cecum: AGBL2, DHX58, ISCU, COMMD1, PCTP, PLGLB1, TXNDC17
Hepatic_primordium: GAMT, PNISR, GATM, DUT, IFRD2, KLF1, PNN
Hi-5_cell: ALDH1L1, SLC24A1, BTN1A1, HAS1, SLC8A1, CYB5D2
High_vocal_center: BMPER, SAP30L, RPL37, COL21A1, CCNL1
Histiocyte: SERPINA3, TIA1, BCL6, PAX5, CD207, ITGAX, HNRNPH3
Hodgkin_lymphoma_cell: DAPK2, TNFRSF8, HABP4, PTPRK, LGALS9, ZHX2
Htk: EFNB2, KLK1, TK1, EPHA1, LDHAL6B, EPHB4
HuH-7_cell: ALG1L1P, MIR892A, HSA-MIR-181D-5P, SERPINA11, HSA-MIR-122-5P, TMEM82, MIR7-3HG
Human_amniotic_epithelial_cell: ITGB1, COL16A1, SOX2, HYI, NES, NANOG, AQP3
Human_lens_epithelial_cell_line: ATP23, LAPTM4B, AFP, MSRB1, MIR7-3HG, ELANE
Hybridoma_cell_line: SEC14L4, IL6, ALB, CD40LG, CKLF
Hydathode: MBD4, TRS-AGA2, PIGB, SCO1, ERGIC3, ERGIC2, SLC25A15
IGROV-1_cell: CNTNAP3, SLC35B3, PAUPAR, SLC46A1, CDC42BPB, B4GALNT3
IMR-90_cell: NFYB, CSNK2A1, NFYA, HES3, CDK16
Idioblast: TMEM37, HGD, MYO1B, CCR6, GALP, VMP1
Iliac_artery: BORCS8, RNF149, POU3F1, FAM151B, PSG8, SLC25A44, GOLGA7, BORCS8-MEF2B
Inferior_mesenteric_artery: FKBP14, INSM1, BAZ2A, PTPRN, TAX1BP3, C8B, MAPK8IP1, MAPK8IP2
Inflammatory_cell: CCL24, F3, RNASE3, EPX, CXCL5
Ink: CDKN2A, CDK6, CDKN1A, CDKN2B, MCM9, RASEF, TAF9
Inner_plexiform_layer: DLG3, FAM161B, DNAAF10, FAT3, BSN, CPLX4
